hexadecanal metabolic process
Rattus norvegicus, Gene Ontology annotations

The chemical reactions and pathways involving hexadecanal, the C16 straight chain aldehyde.

Identifier: GO:0046458
Synonyms: hexadecanal metabolism
Parent terms: is a aldehyde metabolic process
Aspect: biological process
Evidence codes: ISO sequence orthology; ISS sequence or structural similarity

Genes annotated directly (1):
- Aldh3a2 (aldehyde dehydrogenase 3 family, member A2): involved in, ISS; ISO
